# regulation of epithelial cell proliferation

Organism: Homo sapiens
Source: Harmonizome dataset GO Biological Process Annotations 2015
Set type: biological process

Any process that modulates the frequency, rate or extent of epithelial cell proliferation. (Gene Ontology, GO_0050678)

Genes (265):
CDK6, FGF2, ANGPT1, FGF7, NR2F2, RUNX3, KRIT1, TCF7L2, NR4A1, STK11, IFT88, PGR, TNMD, MYC, HTR2B, SMO, TGFBR3, CTNNB1, EGFL7, CYBA, SEMA5A, GJA1, KDF1, ZNF703, HOXA5,
RPTOR, THBS1, RB1, KDR, PRKD1, MYDGF, STAT1, TINF2, GRN, ROBO1, CCL11, CASK, SAV1, SMAD3, BMP6, TWIST1, HTRA1, HMGB2, CDH3, BMP4, BMP5, GLUL, FGF9, TWIST2, CDKN2B,
FGF1, SPARC, ECM1, JUN, MARVELD3, F3, DLX6, LAMC1, TGFB2, ATP5F1A, GDF5, MAGED1, TEK, GPX1, FGF10, IFT122, PPARD, AGGF1, MTOR, TNFAIP3, PDGFB, TGFA, SFN, FGFR3, CAV2,
HPN, ATP5IF1, SCG2, FGFR2, ERBB2, CDKN1B, VEGFA, A4GNT, RICTOR, HMGN1, FGF16, FLT4, OSR2, CAV1, EDNRB, NRARP, OVOL2, LACRT, AIMP1, MCC, ETV4, CYP7B1, EGR3, SIX1, IFT57,
MAP2K5, BRCA2, LIMS2, PGF, FZD7, AKT1, VEGFC, HYAL1, BAD, VIP, PAX6, PYGO2, CDKN1C, NF1, CNMD, IFT172, TACR1, DAB2IP, BAX, ACVRL1, CDH13, VASH2, PEX2, PDCD10, CCND1,
EDNRA, PDCL3, B4GALT1, RGCC, NOG, IGF1, CTSV, NOD2, SHH, XBP1, BCL11B, EYA1, CCL26, GHRL, ARG1, IFT52, IFNG, CCR3, CDC73, CCL24, TP63, YAP1, WNT2, LRP6, FOXE3,
PRKD2, WDR48, CXCL12, BNC1, WDR77, BMP2, TACSTD2, PTPRK, MTSS1, PROX1, REG3A, GATA3, SOX2, APOH, PRKCA, ZNF580, NRP1, XDH, EFNB2, IHH, PAX2, MED1, TGFBR1, DLG1, CCL2,
PDCD6, PHB2, NKX3-1, PLXNB3, ANG, SERPINF1, NOTCH1, LRG1, FRS2, PLA2G2A, SOX11, HRH3, INTU, JAML, CPB2, IFT80, SRSF6, CDH1, NODAL, IL26, RREB1, PTCH1, WNT10B, TSC2, CCL5,
THBS4, IFT74, STRAP, FBXW7, RAB33B, SULF1, EREG, EAF2, APOE, OSR1, APC, BMPR2, SOX9, REG3G, VDR, GAS1, IL6, SNAI2, GPC3, FOXP2, C5AR1, ARNT, SCN5A, NFIB, STXBP4,
WNT5A, VASH1, DLL4, NRP2, EGFR, SLURP1, DLX5, NME1, ALDH1A2, TGFB1, C5AR2, PTPRM, SIX4, LAMB1, DEAF1, WNT7A, CD109, MEF2C, ESR2, NKX2-8, PTEN, SFRP2, MMP12, LIMS1, TBX18,
IQGAP3, EPGN, PPP1R16B, GDF2, HIF1A, FGF18, TBX1, ITGB3, HRAS, SERPINB5, KLF9, WFDC1, BMPR1A, PBLD, SFRP1

Link: http://amigo.geneontology.org/amigo/term/GO:0050678
